# membrane repolarization during cardiac muscle cell action potential

Organism: Homo sapiens
Source: Harmonizome dataset GO Biological Process Annotations
Set type: biological process
Association: gene-biological process associations from curated gene annotations
Measurement: association by literature curation

The process in which ions are transported across a membrane such that the cardiac muscle cell plasma membrane potential changes in the direction from the positive membrane potential at the peak of the action potential towards the negative resting potential. (Gene Ontology, GO_0086013)

Genes (9):
- ATP1B1 (ATPase Na+/K+ transporting subunit beta 1)
- KCNE5 (potassium voltage-gated channel subfamily E regulatory subunit 5)
- KCNA5 (potassium voltage-gated channel subfamily A member 5)
- ATP1A1 (ATPase Na+/K+ transporting subunit alpha 1)
- KCNE1 (potassium voltage-gated channel subfamily E regulatory subunit 1)
- YWHAE (tyrosine 3-monooxygenase/tryptophan 5-monooxygenase activation protein epsilon)
- KCNJ2 (potassium inwardly rectifying channel subfamily J member 2)
- KCNQ1 (potassium voltage-gated channel subfamily Q member 1)
- KCNH2 (potassium voltage-gated channel subfamily H member 2)

Link: http://amigo.geneontology.org/amigo/term/GO:0086013
